positive regulation of protein-containing complex disassembly
Sus scrofa, Gene Ontology annotations

Any process that activates or increases the frequency, rate or extent of protein complex disassembly, the disaggregation of a protein complex into its constituent components.

Identifier: GO:0043243
Synonyms: up regulation of protein complex disassembly; up-regulation of protein complex disassembly; upregulation of protein complex disassembly
Parent terms: is a regulation of protein-containing complex disassembly; is a positive regulation of cellular component organization
Regulates: positively regulates protein-containing complex disassembly
Child terms with annotated genes: positive regulation of translational termination (2); positive regulation of termination of DNA-templated transcription (4); positive regulation of autophagosome maturation (4); positive regulation of protein depolymerization (12)
Aspect: biological process
Evidence codes: IEA electronic annotation

Genes annotated directly (2):
- BNIP3 (BCL2 interacting protein 3): involved in, IEA
- TNF (tumor necrosis factor): involved in, IEA

Further genes annotated to more specific terms (22):
- ADRB2 (adrenoceptor beta 2)
- CALCOCO2 (calcium binding and coiled-coil domain 2)
- CARMIL1 (capping protein regulator and myosin 1 linker 1)
- CFL2 (cofilin 2)
- CRACD (capping protein inhibiting regulator of actin dynamics)
- DSTN (destrin, actin depolymerizing factor)
- EIF5A2 (eukaryotic translation initiation factor 5A2)
- F2RL1 (F2R like trypsin receptor 1)
- FYCO1 (FYVE and coiled-coil domain autophagy adaptor 1)
- JMJD4 (jumonji domain containing 4)
- KATNB1 (katanin regulatory subunit B1)
- NES (nestin)
- PDXP (pyridoxal phosphatase)
- PLEK (pleckstrin)
- PPP1R10 (protein phosphatase 1 regulatory subunit 10)
- PRR3 (proline rich 3)
- SETX (senataxin)
- SMCR8 (SMCR8-C9orf72 complex subunit)
- SPAST (spastin)
- STMN2 (stathmin 2)
- VIL1 (villin 1)
- WNK1 (WNK lysine deficient protein kinase 1)
